# Patchy hypopigmentation of hair

Organism: Homo sapiens
Source: Human Phenotype Ontology gene annotations

Reduced pigmentation of hair in patches.

Genes with this phenotype in their diseases (4):
- HRAS (HRas proto-oncogene, GTPase): Woolly hair nevus (ORPHA:79414, very frequent)
- MAFB (MAF bZIP transcription factor B): Duane retraction syndrome (ORPHA:233, occasional)
- CHN1 (chimerin 1): Duane retraction syndrome (ORPHA:233, occasional)
- SALL4 (spalt like transcription factor 4): Duane retraction syndrome (ORPHA:233, occasional)

Further genes annotated to more specific terms (18):
- EDN3 (endothelin 3)
- EDNRB (endothelin receptor type B)
- FAS (Fas cell surface death receptor)
- HLA-DRB1 (major histocompatibility complex, class II, DR beta 1)
- KIT (KIT proto-oncogene, receptor tyrosine kinase)
- KITLG (KIT ligand)
- LMNA (lamin A/C)
- MITF (melanocyte inducing transcription factor)
- PAX3 (paired box 3)
- PEPD (peptidase D)
- PTPN22 (protein tyrosine phosphatase non-receptor type 22)
- SNAI2 (snail family transcriptional repressor 2)
- SOX10 (SRY-box transcription factor 10)
- TERT (telomerase reverse transcriptase)
- TFAP2A (transcription factor AP-2 alpha)
- TMCO1 (transmembrane and coiled-coil domains 1)
- TYR (tyrosinase)
- WRN (WRN RecQ like helicase)

Identifier: HP:0011365
Parent terms: is a Hypopigmentation of hair
Child terms with annotated genes: White forelock (14); Poliosis (4)
